Organism: Mus musculus
Source: Alliance of Genome Resources disease annotations
Evidence codes: IEA electronic annotation

Associated genes (1):
- Trmu (tRNA 5-methylaminomethyl-2-thiouridylate methyltransferase): implicated via orthology, IEA based on TRMU (Hsa)

Disease: aminoglycoside-induced deafness
A drug-induced hearing loss characterized by hearing loss induced by therapeutic doses of aminoglycoside antibiotics that has material basis in mutation in the mitochondrial genes MTRNR1 or MTCO1 in combination with homozygous mutation in TRMU on chromosome 22q13.31.
Identifier: DOID:0111734
Synonyms: streptomycin-induced deafness; streptomycin ototoxicity
Parent terms: is a drug-induced hearing loss; is a sensorineural hearing loss
